Secretory cells, Gland
Mus musculus, singleCellBase

Subtypes: Secretory luminal (l-sec) cells
Papers: Integrated Single-Cell Transcriptomics and Chromatin Accessibility Analysis Reveals Regulators of Mammary Epithelial Cell Identity
Tissue: Gland

Markers, PMID 33086071 (1):
- Kit (Kit proto-oncogene receptor tyrosine kinase)
